Organism: Homo sapiens
Source: Harmonizome dataset GO Biological Process Annotations
Set type: biological process
Association: gene-biological process associations from curated gene annotations
Measurement: association by literature curation

Genes (10):
BAMBI, DACT1, EGF, EGFR, KANK1, SEMA5A, SFRP2, SMAD3, UBR5, WNT3A

Gene set: positive regulation of catenin import into nucleus
Any process that increases the rate, frequency or extent of the directed movement of a catenin protein from the cytoplasm into the nucleus. (Gene Ontology, GO_0035413)
Link: http://amigo.geneontology.org/amigo/term/GO:0035413
